Disease: Diaphragmatic Hernia 4
Species: Rattus norvegicus
Database: Rat Genome Database disease ontology annotations
Description: An autosomal recessive congenital anomaly syndrome characterized by the presence of diaphragmatic hernia or eventration apparent at birth. Caused by compound heterozygous mutation in the ALDH1A2 gene on chromosome 15q21.
Identifier: DOID:9001909
Synonyms: ALDH1A2-RELATED CONDITION; Diaphragmatic hernia 4, with cardiovascular defects; DIH4
Parent terms: is a congenital diaphragmatic hernia
Evidence codes: ISO sequence orthology

Genes annotated directly (1):
- Aldh1a2 (aldehyde dehydrogenase 1 family, member A2): ISO from OMIM; ISO from ClinVar PMID:25741868
